Set: TG(15:0/18:1(9Z)/16:1(9Z))[iso6]
Species: Homo sapiens
Database: Harmonizome dataset HMDB Metabolites of Enzymes
Link: http://www.hmdb.ca/metabolites/HMDB11706
Set type: metabolite
Association: protein-metabolite associations by manual literature curation
Measurement: association by literature curation

Genes (26):
- LIPC (lipase C, hepatic type)
- PNLIPRP3 (pancreatic lipase related protein 3)
- P4HB (prolyl 4-hydroxylase subunit beta)
- MTTP (microsomal triglyceride transfer protein)
- PLIN4 (perilipin 4)
- LIPF (lipase F, gastric type)
- LIPE (lipase E, hormone sensitive type)
- PNPLA2 (patatin like domain 2, triacylglycerol lipase)
- DGAT1 (diacylglycerol O-acyltransferase 1)
- MOGAT3 (monoacylglycerol O-acyltransferase 3)
- GPAT3 (glycerol-3-phosphate acyltransferase 3)
- CEL (carboxyl ester lipase)
- PNLIPRP1 (pancreatic lipase related protein 1)
- MOGAT1 (monoacylglycerol O-acyltransferase 1)
- PNPLA3 (patatin like domain 3, 1-acylglycerol-3-phosphate O-acyltransferase)
- LPL (lipoprotein lipase)
- LIPG (lipase G, endothelial type)
- PLB1 (phospholipase B1)
- APOC2 (apolipoprotein C2)
- DGAT2 (diacylglycerol O-acyltransferase 2)
- PNLIPRP2 (pancreatic lipase related protein 2 (gene/pseudogene))
- PNLIP (pancreatic lipase)
- PNPLA4 (patatin like domain 4, phospholipase and triacylglycerol lipase)
- MGLL (monoglyceride lipase)
- CES1 (carboxylesterase 1)
- MOGAT2 (monoacylglycerol O-acyltransferase 2)
